Organism: Schizosaccharomyces pombe
Source: Gene Ontology annotations
Aspect: cellular component
Evidence codes: IBA biological aspect of ancestor; IEA electronic annotation

Genes annotated directly (4):
- psf1: part of, IEA; IBA
- psf2: part of, IBA
- psf3: part of, IBA
- sld5: part of, IBA

GO term: GINS complex
A heterotetrameric protein complex that associates with replication origins, where it is required for the initiation of DNA replication, and with replication forks.
Identifier: GO:0000811
Synonyms: Go, Ichi, Ni and San complex
Parent terms: is a DNA replication preinitiation complex; part of nuclear chromosome
